# negative regulation of epidermal growth factor receptor signaling pathway involved in heart process (GO:1905283)

Organism: Homo sapiens
Source: miEAA, GO Annotations mature

microRNAs (1):
- hsa-miR-133a-3p
